# DDX18

Organism: Homo sapiens
Source: Enrichr library huMAP
Set type: proteins that physically interact with the named protein or belong to its complex
Resource: http://proteincomplexes.org/

Genes (59):
- NOC3L (NOC3 like DNA replication regulator)
- DDX56 (DEAD-box helicase 56)
- DDX24 (DEAD-box helicase 24)
- PURA (purine rich element binding protein A)
- PES1 (pescadillo ribosomal biogenesis factor 1)
- EBNA1BP2 (EBNA1 binding protein 2)
- NKRF (NFKB repressing factor)
- GTPBP4 (GTP binding protein 4)
- RPF2 (ribosome production factor 2 homolog)
- RPL17 (ribosomal protein L17)
- DDX31 (DEAD-box helicase 31)
- HERC5 (HECT and RLD domain containing E3 ubiquitin protein ligase 5)
- RBM28 (RNA binding motif protein 28)
- MOV10 (Mov10 RNA helicase)
- RPL26L1 (ribosomal protein L26 like 1)
- RPL15 (ribosomal protein L15)
- IMP3 (IMP U3 small nucleolar ribonucleoprotein 3)
- MYBBP1A (MYB binding protein 1a)
- RPL7L1 (ribosomal protein L7 like 1)
- NIP7 (nucleolar pre-rRNA processing protein NIP7)
- GNL3 (G protein nucleolar 3)
- BRIX1 (biogenesis of ribosomes BRX1)
- WDR36 (WD repeat domain 36)
- RRS1 (regulator of ribosome synthesis 1)
- BMS1 (BMS1 ribosome biogenesis factor)
- GLYR1 (glyoxylate reductase 1 homolog)
- FTSJ3 (FtsJ RNA 2'-O-methyltransferase 3)
- LIN28B (lin-28 RNA binding posttranscriptional regulator B)
- LARP1 (La ribonucleoprotein 1, translational regulator)
- YTHDC2 (YTH N6-methyladenosine RNA binding protein C2)
- RRP1B (ribosomal RNA processing 1B)
- DDX21 (DExD-box helicase 21)
- DDX27 (DEAD-box helicase 27)
- NSA2 (NSA2 ribosome biogenesis factor)
- NOL12 (nucleolar protein 12)
- DHX57 (DExH-box helicase 57)
- RPL26 (ribosomal protein L26)
- CCDC137 (coiled-coil domain containing 137)
- GNL1 (G protein nucleolar 1)
- LYAR (Ly1 antibody reactive)
- SURF6 (surfeit 6)
- IMP4 (IMP U3 small nucleolar ribonucleoprotein 4)
- DHX30 (DExH-box helicase 30)
- ZCCHC9 (zinc finger CCHC-type containing 9)
- UTP3 (UTP3 small subunit processome component)
- NOP56 (NOP56 ribonucleoprotein)
- ZNF512 (zinc finger protein 512)
- RPS24 (ribosomal protein S24)
- DKC1 (dyskerin pseudouridine synthase 1)
- NOL10 (nucleolar protein 10)
- MPHOSPH10 (M-phase phosphoprotein 10)
- NOC4L (nucleolar complex associated 4 homolog)
- NOP53 (NOP53 ribosome biogenesis factor)
- REXO4 (RNA exonuclease 4)
- MRTO4 (MRT4 homolog, ribosome maturation factor)
- GAR1 (GAR1 ribonucleoprotein)
- NOP16 (NOP16 nucleolar protein)
- ABCF2 (ATP binding cassette subfamily F member 2)
- STAU2 (staufen double-stranded RNA binding protein 2)
